Organism: Homo sapiens
Source: Enrichr library Rummagene signatures
Set type: gene sets mined from supplementary tables of open-access papers
Resource: https://rummagene.com/

Labelled up (228):
PSMB8, COL4A2, FSCN1, PMEPA1, CYCS, B4GALT5, DDX6, EHHADH, FAH, RBL2, HOXB2, TGFBR2, ITGB5, PMF1, SFTPB, BAG3, TLX2, HTRA1, LINC02210-CRHR1, PMF1-BGLAP, IRF1, COL11A2, ZFP36L1, FJX1, HOXA1,
NTRK2, EBP, NOTCH1, CBS, MYB, KLF7, DBH, IL18, CNGA2, IRF4, DAPK2, PPP1CB, FUT1, RPL31, ADIPOQ, SQSTM1, NPDC1, AXIN2, SEC23B, PSAP, DHFR, ACHE, RNMT, EPO, CXCL6,
NTSR1, RASL11B, PGR, CDH17, CYP17A1, RAD51, INSIG2, GATM, PAX2, IRAK2, ATP9A, DBP, IL12B, PCDHB11, SMAD7, OSCAR, BCL2L2, RPS15A, SPARC, DCK, BDNF, CXCL5, BLVRA, MLLT10, CER1,
TGFBI, IL15, SKP2, FRK, CD80, ESR1, TXNRD3, HOXB7, STK4, EFNA1, SIX3, EIF4G2, PCDHB12, HMBS, CCND3, GYPB, EMX2, FGF18, MUC6, HPD, LCP1, AVP, FOSL1, POLDIP2, CHRNA1,
TTPA, DFFB, CD69, MDM2, BAK1, VIPR1, IL2, EMP1, MOG, NTS, VCP, RUNX2, DPEP1, KPNA3, CCND1, NME3, MYBL1, MED22, SP4, TTC9, TNFSF13B, LUM, LYZ, TFRC, CD68,
UTF1, GAMT, BTG2, DCTN3, SATB1, RECK, SDC1, EN2, TBXA2R, DBI, EGR1, HIP1, CSF2RA, BAMBI, SCARF1, STAT3, PPARG, UCP1, OPRM1, TRIAP1, PFKP, SERPINF2, DAPK1, GC, HMGCS1,
NFE2L2, STOM, CDH5, PTHLH, GYPE, EEF2, LDLR, SLC25A1, CSN1S1, NCOR2, EGR2, LCK, VLDLR, NPNT, PTH, ISL1, FGF20, EPHA2, CASP2, KLK10, PTPN1, PCK2, PHLDA1, INHBA, IHH,
SPN, CHRFAM7A, HOXB1, DHFR2, CCR5, EDNRB, GYPA, CNN2, RARA, HES7, CYP1A2, ITGAL, CHEK1, PEX19, CRH, HHEX, ALDOC, FADD, F3, CEBPB, CRHR1, CSRP2, BNIP3L, SMPD1, CLU,
CKS1B, ALOX5AP, MBNL1, CLDN2, CCT3, EDN1, BTG1, PRF1, CHRNA7, SFRP1, G6PC1, SPART, HBP1, FGL2, PPP2CA, SCNN1A, ITGB1, CRX, MCM5, SLC39A8, IGFBP5, TH, PGK1, EIF2AK2, CCNE1,
SERP1, FGF13, MUC5B

Set: PMC5289111-peerj-05-2831-s003.xlsx-Up gene-Unnamed 0
Study: PMC5289111
